# POU6F1 (POU class 6 homeobox 1)

Organism: Homo sapiens
Source: ChEA3 tissue library, all tissues
Content: genes co-expressed with the factor in samples of this tissue

Co-expressed genes (300):
RNF112, DLGAP1, SLC12A5, ASTN1, DNM1, STX1B, GABBR1, KCNJ9, SCN3B, SNAP25, GNAO1, FAIM2, PIP4K2B, KIF5A, SLC17A7, RPH3A, PHYHIP, PACSIN1, RAB3A, NRXN2, MAPK8IP2, TMEM151B, DLG4, SYT1, CADM3,
SPTBN4, CAMK2A, SYP, NDRG4, DIRAS2, BRSK1, SCN2B, RAB6B, SNAP91, PDZD4, SLC6A1, PSD, GRIN1, RUNDC3A, NCDN, SYNGR1, B3GAT1, FBXL16, SNCB, GABRD, SYN2, ATP1A3, KIAA0513, NDRG2, TPPP,
VAMP2, KIF1A, TUBB4A, HPCAL4, CAMK2B, CPLX2, CLIP3, PNMA8B, ATP2B2, KCNQ2, SYN1, ATP2B3, SLC8A2, SLC22A17, KCNT1, NPTXR, ASPNAT, IDS, CEND1, CPLX1, AGAP2, TCAF2P1, PPP2R2C, LGI3, PRRT2,
RBFOX3, SRCIN1, STXBP1, VSNL1, SLC6A17, CHRM1, KCNA2, NAPB, FAM163B, SV2B, TMEM59L, MAP1A, GALNT17, KCNC1, MAPRE3, GPATCH8, LYNX1, ZNF554, OLFM1, SULT4A1, CHD5, ADGRB2, MTURN, CA11, SEPTIN5,
RP5-1187M17.10, CHN1, RASGRF1, TMOD2, PRKAR1B, SCAMP5, RAPGEF4, CABP1, MAPK8IP1, DOK6, SYT11, MAST1, APLP1, PAQR6, CASKIN1, UNC13A, NRGN, APBB1, THRA, CALM1, APBA2, IQSEC3, ATP1B2, ADAM11, KCNH3,
RTN3, SNPH, ENO2, RIMS3, GAS7, MAPT, AK5, HPCA, BSN, NCS1, KCNJ4, HCN2, SLC1A2, SCN1B, NRXN3, ACSL6, FAM131B, SPOCK2, RP11-19G24.2, MAP3K10, JPH3, ARNT2, PLEKHB1, PNMA2, ST8SIA5,
SEPTIN4, GRIN2C, INSYN1, SCD5, CBX7, NGEF, CPNE6, PIANP, SLC6A7, KIF3C, GPRC5B, ARHGEF4, UNC5A, TMEM130, LMTK3, GABRA1, RP5-1041C10.3, CACNA1I, DNAJC6, GDI1, CORO2B, CAMKK2, HECW1, KCNC2, SEPTIN3,
JPH4, PALM, TSPAN7, CLSTN3, KCNJ10, PHF24, RBFOX1, CCK, CADM2, GPR37L1, SYNPR, ARHGEF9, KNDC1, KCNS1, DDN, FRRS1L, MYT1L, MAP2, MATCAP1, CDK5R2, EPHB6, GRIA2, ZNF365, STMN3, GABBR2,
CDK5R1, TEF, CREG2, SV2A, PRRT1, ABCA2, KCNQ3, CADM4, PPP2R5B, PPFIA4, ATP1A2, CCDC171, MCF2L, SH3GL2, STX1A, CNTNAP1, MAPK8IP3, PTPN5, EPB41L1, DIRAS1, ENC1, PCDHGC5, GRIN2A, TAFA5, DOC2B,
NXPH3, FBXO44, DLGAP3, NFASC, SCN2A, NPTX1, NYAP1, DOCK3, MPPED1, SLC25A23, CA10, PGBD5, ZBTB18, FXYD6, CLASP2, CNTN1, ATCAY, MGAT5B, LONRF2, ANKRD24, CTNND2, FEZ1, PEX5L, CAMKK1, DNAJB2,
CAMK2N1, MBP, PNMA8A, CALM3, RTN1, AP3B2, HAPLN4, PRKCE, SFXN5, SLC4A10, CTD-2027I19.2, MAPK10, PCSK1N, PPFIA3, TMEM151A, DOC2A, CARNS1, CHDH, BMERB1, CRTC1, CDH22, DLG2, PTGDS, C14orf132, CBLN3,
RPL35AP3, GRM4, RP3-461F17.1, ANK2, CAMTA2, DTNA, PRKCZ, PHACTR3, ATP6V1G2, SGIP1, GABRG2, NRXN1, REEP2, SH3BP5, PREPL, ANKS1B, TOM1L2, ADAM22, NSG2, RUFY2, B4GAT1, ADCY1, SIRT2, SCN8A, CALY
